# inhibitory synapse

Organism: Rattus norvegicus
Source: Gene Ontology annotations
Aspect: cellular component
Evidence codes: IBA biological aspect of ancestor; IC inferred by curator; IDA direct assay; IEA electronic annotation; ISO sequence orthology; ISS sequence or structural similarity; NAS non-traceable author statement

A synapse in which an action potential in the presynaptic cell reduces the probability of an action potential occurring in the postsynaptic cell.

Genes annotated directly (22):
- Maf1 (MAF1 negative regulator of RNA polymerase III): located in, IDA PMID:20417281
- Dtnb (dystrobrevin, beta): located in, ISS; ISO
- Slc32a1 (solute carrier family 32 member 1): located in, IDA PMID:19914352; IDA PMID:21378974; IEA; ISO
- Pclo (piccolo (presynaptic cytomatrix protein)): located in, IDA PMID:11596050; IEA
- Nptn (neuroplastin): located in, IDA PMID:22389504
- Syt11 (synaptotagmin 11): located in, IDA (part of hippocampal neuron) PMID:22960622
- Gphn (gephyrin): located in, IDA PMID:18550748; IDA PMID:20417281; IDA PMID:21119615; IEA; 1 more
- Nlgn2 (neuroligin 2): located in, IDA PMID:15540461; IDA PMID:18550748; IDA PMID:19859968; IDA PMID:19914352
- Git1 (GIT ArfGAP 1): located in, IDA PMID:12629171
- Igsf9 (immunoglobulin superfamily, member 9): located in, IEA; ISO
- Dag1 (dystroglycan 1): located in, IEA; ISO
- Nlgn3 (neuroligin 3): located in, IDA PMID:17897391; IC PMID:19406211; IDA PMID:19914352
- Clcn3 (Cl-/H+ antiporter 3): located in, IDA PMID:21378974
- Lhfpl4 (LHFPL tetraspan subfamily member 4): is active in, IBA | located in, IDA PMID:28978485; IEA; ISO
- Gabrb3 (gamma-aminobutyric acid type A receptor subunit beta 3): located in, IDA PMID:20417281
- Cep112 (centrosomal protein 112): located in, IDA PMID:20417281
- Igsf21 (immunoglobin superfamily, member 21): located in, ISS; IEA; ISO
- Erbb4 (erb-b2 receptor tyrosine kinase 4): located in, IDA PMID:18819924
- Bsn (bassoon (presynaptic cytomatrix protein)): located in, IDA PMID:11596050; IEA
- Gpr39 (G protein-coupled receptor 39): is active in, ISO
- Gabrg2 (gamma-aminobutyric acid type A receptor subunit gamma 2): located in, IDA PMID:20417281
- Gad2 (glutamate decarboxylase 2): located in, IDA PMID:21119615

Genes annotated directly: located in, ISO (7):
- Gabra2 (gamma-aminobutyric acid type A receptor subunit alpha 2)
- Gad1 (glutamate decarboxylase 1)
- Glra1 (glycine receptor, alpha 1)
- Igsf9b (immunoglobulin superfamily, member 9B)
- Iqsec3 (IQ motif and Sec7 domain ArfGEF 3)
- Rims1 (regulating synaptic membrane exocytosis 1)
- Rims2 (regulating synaptic membrane exocytosis 2)

Complexes and other annotated entities (1):
- NLGN1(-SSA-SSB) - NRXN1-beta(-SS4) complex: located in, NAS PMID:17582332

Identifier: GO:0060077
Parent terms: is a synapse
